Organism: Mus musculus
Source: miEAA, GO Annotations indirect mature

microRNAs (7):
mmu-miR-125b-2-3p mmu-miR-149-5p mmu-miR-224-5p mmu-miR-3065-5p mmu-miR-3473d mmu-miR-674-5p mmu-miR-9-5p

microRNA set: RNA strand annealing activity (GO:0033592)
